Organism: Rattus norvegicus
Source: Rat Genome Database disease ontology annotations
Evidence codes: ISO sequence orthology

Genes annotated directly (1):
- Edn3 (endothelin 3): ISO PMID:8696331

Further genes annotated to more specific terms (267):
Abcb1a, Abcb1b, Ace, Actb, Adar, Adipoq, Adora1, Adora2a, Adrb1, Aff3, Afg2b, Ago2, Agtpbp1, Alms1, Alx4, Ank3, Ankrd11, Apoe, App, Arhgef9, Arid1a, Arid1b, Armc9, Arv1, Arvcf,
Aspm, Asxl2, Atn1, Atxn3, Baz2b, Bche, Bdnf, Bicd2, Bmp7, Brsk2, Brwd3, Btbd9, Cacna1a, Camk2b, Camk2d, Camta1, Ccl2, Ccl5, Cd40lg, Chd2, Chd4, Chd7, Chd8, Chkb, Chrna3,
Cnp, Col2a1, Col4a1, Col6a1, Cox20, Cp, Cplane1, Cpt1b, Cpt2, Crebbp, Crp, Csnk2a1, Ctcf, Ctla4, Ctsa, Ctsk, Ctss, Cxcl6, Cyba, Cyp27a1, Cysltr1, Cysltr2, Ddc, Ddx3x, Deaf1,
Dennd5b, Dnmt1, Drd3, Dscam, Dyrk1a, Edn1, Ednra, Ehmt1, Eif2s3, Eif3g, Eif5a, Eln, F11, Fgfr3, Flvcr1, Gabrb3, Gabrr3, Gata4, Gc, Gch1, Gdnf, Ghrh, Ghrl, Ghsr, Gjb4,
Gli2, Gls, Gnas, Gnptab, Gtf2i, Hbb-b1, Hcrt, Hcrtr2, Hecw2, Hgsnat, Hmox1, Hnf1a, Hp, Htr2a, Htr2c, Icam1, Ids, Il10, Il18, Il1b, Il1rl1, Il33, Il6, Il6r, Ino80,
Ins2, Itpr1, Kcna1, Kcnq3, Kdm5b, Kif5b, Kif7, Kmt2a, Kmt2c, Las1l, Lbx1, Ldlr, Lep, Lepr, Lins1, Lmx1b, Ltc4s, Magel2, Map4, Mapt, Mecp2, Megf10, Meis1, Mettl23, Mir146a,
Mmp9, Mog, mt-Nd5, Mtor, Muc1, Myo1h, Myorg, Naa10, Nalcn, Nav3, Nefl, Nexmif, Nf1, Ngf, Nos2, Nos3, Notch2, Npc1, Nr3c1, Nrg1, Nrp2, Nsd1, Ntrk1, Nubpl, Pdgfb,
Penk, Phip, Phox2b, Pik3ca, Pla2g7, Plxnd1, Poc1a, Polr3a, Pomc, Ppargc1a, Prnp, Prr12, Psat1, Ptch1, Ptgs2, Ptprd, Ptx3, Puf60, Pura, Qars1, Qrich1, Rela, Ret, Rhobtb2, Rps6ka3,
RT1-Ba, RT1-Bb, RT1-Db1, RT1-Hb-ps1, Rtn4ip1, Rusc2, S100b, Satb2, Scn10a, Scn2a, Scn5a, Sdhd, Selenon, Serpine1, Sftpb, Shank3, Slc11a2, Slc12a2, Slc17a5, Slc25a42, Slc2a10, Slc30a9, Slc35a2, Slc6a4, Slc9a3,
Smc1a, Socs2, Spop, Sptlc1, Srcap, Stat1, Stx1b, Surf1, Tac1, Tacr1, Tardbp, Tbcd, Tbp, Tbx1, Tf, Tgfb2, Tlx3, Tmem208, Tnf, Tnfrsf1a, Tph2, Tra2b, Trappc4, Trh, Trrap,
Tsc2, Ttn, Tubb2a, Tubb4a, Ugp2, Unc80, Vars2, Vdr, Vps13d, Wdr20, Wdr26, Wdr44, Wnk3, Ypel3, Zbtb18, Zfp292, Zfx

Disease: Intrinsic Sleep Disorders
Dyssomnias (i.e., insomnias or hypersomnias) associated with dysfunction of internal sleep mechanisms or secondary to a sleep-related medical disorder (e.g., sleep apnea, post-traumatic sleep disorders, etc.). (From Thorpy, Sleep Disorders Medicine, 1994, p187)
Identifier: DOID:9000166
Synonyms: Intrinsic Sleep Disorder; Post-Traumatic Hypersomnia; Posttraumatic Hypersomnia; Posttraumatic Hypersomnias; post-traumatic hypersomnias; Sleep State Misperception
Parent terms: is a Dyssomnias
Child terms with annotated genes: restless legs syndrome (18); sleep apnea (194); recurrent hypersomnia (35); Sleep Initiation and Maintenance Disorders (39)
